GO term: glutaminyl-tRNAGln biosynthesis via transamidation
Species: Pseudomonas aeruginosa PAO1
Database: Gene Ontology annotations
Description: A tRNA aminoacylation process in which glutaminyl-tRNAGln is formed by a tRNA-dependent two-step pathway. In the first step a non-discriminating glutamyl-tRNAGlx synthetase generates the misacylated L-glutamyl-tRNAGln species, and in the second step it is amidated to the correctly charged L-glutaminyl-tRNAGln by a glutamyl-tRNAGln amidotransferase.
Identifier: GO:0070681
Parent terms: is a tRNA aminoacylation
Aspect: biological process
Evidence codes: IBA biological aspect of ancestor

Genes annotated directly (2):
- gatC (aspartyl/glutamyl-tRNA amidotransferase subunit C): involved in, IBA
- gatB (aspartyl/glutamyl-tRNA amidotransferase subunit B): involved in, IBA
